G-protein coupled receptor 174 (GPR174)
Therapeutic Target Database, literature-reported target

Gene: GPR174
Synonyms: Probable G-protein coupled receptor 174
Function: Putative receptor for purines coupled to G-proteins.

Drugs by highest clinical status
Investigative: lysophosphatidylserine (agonist)
